Organism: Macaca mulatta
Source: Gene Ontology annotations
Aspect: biological process
Further genes annotated only to more specific terms: 462
Evidence codes: IEA electronic annotation

Genes annotated directly: involved in, IEA (5):
HGF, PRKN, MUL1, PIK3CD, ROBO1

GO term: regulation of anatomical structure morphogenesis
Any process that modulates the frequency, rate or extent of anatomical structure morphogenesis.
Identifier: GO:0022603
Synonyms: regulation of morphogenesis
Parent terms: is a regulation of developmental process
Regulates: regulates anatomical structure morphogenesis
Child terms with annotated genes: inhibition of neuroepithelial cell differentiation (1); regulation of germinal center formation (3); regulation of gastrulation (5); regulation of mitochondrial fusion (10); regulation of somitogenesis (4); regulation of cell morphogenesis (127); regulation of angiogenesis (202); regulation of dendrite morphogenesis (27); regulation of axonogenesis (56); regulation of blood vessel remodeling (4); regulation of morphogenesis of a branching structure (28); regulation of dendritic spine morphogenesis (23); regulation of mitochondrial fission (17); regulation of lymphangiogenesis (2); regulation of morphogenesis of an epithelium (39); regulation of artery morphogenesis (3); regulation of animal organ morphogenesis (31); negative regulation of blood vessel morphogenesis (78)
